Disease: infantile liver failure syndrome 1
Species: Xenopus laevis
Database: Alliance of Genome Resources disease annotations
Description: An infantile liver failure syndrome that has material basis in homozygous mutation in the LARS gene (LARS1) on chromosome 5q32.
Identifier: DOID:0080717
Synonyms: acute infantile liver failure-multisystemic involvement syndrome; ILFS1; LARS1-RELATED CONDITION
Parent terms: is a autosomal recessive disease; is a infantile liver failure syndrome
Evidence codes: IEA electronic annotation

Associated genes (1):
- lars1.L (leucyl-tRNA synthetase 1 L homeolog): implicated via orthology, IEA based on LARS1 (Hsa)
